Polycystic kidney disease, type 2
Homo sapiens, Enrichr library DisGeNET

Set type: genes associated with a disease
Resource: https://www.disgenet.org

Genes (12):
NTS BRD4 PPARG ANKS6 PKD2 MYC GANAB MIR106B PKD1 CD274 IFNG PRKD1
